Organism: Homo sapiens
Source: miEAA, miRPathDB GO Biological process mature

microRNAs (23):
- hsa-miR-125a-5p
- hsa-miR-143-3p
- hsa-miR-144-3p
- hsa-miR-145-5p
- hsa-miR-146a-5p
- hsa-miR-152-3p
- hsa-miR-153-3p
- hsa-miR-18a-5p
- hsa-miR-199a-3p
- hsa-miR-200a-3p
- hsa-miR-203a-5p
- hsa-miR-204-5p
- hsa-miR-205-5p
- hsa-miR-224-5p
- hsa-miR-29a-3p
- hsa-miR-29b-3p
- hsa-miR-29c-3p
- hsa-miR-30a-3p
- hsa-miR-30e-3p
- hsa-miR-3201
- hsa-miR-410-3p
- hsa-miR-4791
- hsa-miR-494-3p

microRNA set: regulation of wound healing
